Transcription factor: HOXB1 (homeobox B1)
Species: Homo sapiens
Database: ChEA3 tissue library, breast
Content: genes co-expressed with the factor in samples of this tissue

Co-expressed genes (300):
RP11-638O6.1 ELOCP32 AC007908.1 FAM220BP RP4-614C10.1 RP11-434C1.5 PIP5K1P2 MTND4P25 RP11-428F18.2 CEACAMP5 RP11-138A23.1 RP11-98P2.1 FEM1AP4 GAMTP2 CCDC149 NUTM1 RP11-544H14.1 MED15P6 NEK4P2 PRAMEF26 AC007136.1 LLNLF-136C3.1 RP4-593A12.1 RFPL3 AC090505.5
MRPS33P3 ZP3 RP11-478B9.3 RP11-615I2.3 CDK20 KRT18P4 TAAR5 MTND2P20 HNRNPA1P40 PRDX3P3 DKKL1 EXOSC3P2 IGHV2OR16-5 TMEM97P2 KRTAP9-3 KCNK16 GGTLC4P AC069154.4 OR6C4 MIPEPP1 OR52A1 AKR1D1P1 OLIG3 AC009014.3 ABC9-43961700F1.1
AKR1B1P6 RP11-575G13.3 RP11-158L12.2 OR5B3 RP11-48O20.5 RP11-88L20.1 RP11-385M4.3 CCL17 CTD-2343P13.1 KRTAP10-10 MED15P7 MTCYBP10 RP11-118D22.3 RP11-359P18.5 AF121897.4 AC073091.2 INKA2 AC073150.6 HNRNPA1P69 TMEM273 MYCLP2 ANKRD63 SOST TECTB AC004987.10
GPHA2 CA15P1 RP11-278L15.4 RP11-224O19.5 RP11-21G20.4 RP5-1059H15.1 KRTAP9-2 GGTLC5P FEM1AP2 RP11-98L5.5 FLYWCH1P1 LINC02694 RP11-758H6.1 MAGEB5 RP11-278L15.3 GSTA5 CTC-327F10.1 P2RX6 MTHFD2P4 RPS12P15 OTOG RABL2B IGHV3OR16-16 RP11-427E4.1 ARL5AP2
REXO1L3P CCNB1IP1P1 UNC93B6 QRSL1P2 ANKS6 OR52B2 AL133247.3 IGKV2OR2-1 RP4-810F7.1 RP11-366M4.18 ELOCP30 RBFOX3 CTD-2315A10.2 DNAJB3P TBC1D22A MTND4P21 RP4-753D5.3 PLEKHD1 CDIPTOSP RP4-663N10.3 ATOH1 AL360294.1 RFPL3S RCC2P7 STRCP1
GGT3P RP11-365D9.1 CCDC187 AKR1B10P1 C9orf85 TP53TG3GP RP11-295B17.6 OR5AK3P DCAF13P3 HYAL6P RPL7P25 SPATA31C2 RP11-12A20.4 OR51R1P RP11-740D6.3 JADE2 RP11-265D19.7 FEM1AP1 BPIFA4P VAX2 ACCS RP11-507J18.1 GLI1 PRAMEF11 RAB9BP1
CTD-2008P7.7 AC005077.5 RP11-228G3.1 GOLGA2P1 CICP13 TRBV6-4 OR1P1 RAET1M GGT8P TEX56P GPN2 MTND6P10 CTD-2336O2.2 MTND5P23 NUP210P1 CCNT2P1 RP11-813B8.2 PHB1P2 OR4R3P CCDC140 ESCO1 SATL1 RP11-986E7.2 C1orf94 HMGB4
KRTAP9-8 GPR61 OR8B12 CFC1B ZNF16 RP11-249C24.12 ZNF526 MROH3P RNF138P2 PRPH ANKRD33 C19orf84 KRTAP12-3 RP11-191L9.5 STRC RCC2P5 AF003529.2 CFL1P7 GUCY2GP ARGFXP1 YRDCP2 OR51I1 RNF113B OR10AF1P GRAMD4P1
LILRP1 ZNF214 PHKBP1 CES4A NME1P1 RP3-486D24.1 SIGLEC11 RP11-144A16.5 RP4-609E1.2 EIF2AP4 CDC20P1 RPL5P16 SPATA22 RP6-186E3.1 RP11-505K9.3 PHB1P14 BNIP3P2 RP11-272M24.2 RP11-813B8.1 RP3-455E7.1 HCN4 RP11-344L13.1 RILP KRT18P24 IL31RA
OR10J6P RP11-841C19.4 IGHVIII-67-4 ACER1 AC074117.13 AC009541.1 SPDYE19P CCL24 GTF3AP6 OR7E4P ITIH6 RP3-474G15.1 RP11-96K14.1 MTHFD1P1 C2CD4D GUCY2D OR51E1 BCLAF1P1 OR10N1P GAS2L2 TUBB8P5 UBE3AP2 GGTLC3 AC213203.1 DDX39BP2
CSTP2 ZNF790 GOLGA8S FSD1 IGHV1OR15-2 CEND1 PRAMEF17 AL928654.7 ZNF346 HAUS8 GPR3 KLF18 FAR2 BNIP3P6 TPTE2 OR5AL1 KRT18P3 RP11-534I8.1 MORN5 KLF14 RP11-12A20.13 STKLD1 PPIAP7 RP11-468N14.10 ZNF587P1
ATF1P1 OR52S1P SNX18P23 ZNF705G SEBOX KRT18P45 RPS11P6 VN1R96P PTGER1 OR52E2 NPC1L1 KRTAP4-6 GS1-259H13.13 BCL2L13 RP13-580B18.2 PHB1P11 OR5AR1 OR4K16P CCT6P2 RP11-1036F1.1 RP11-265D19.6 RP11-834C11.12 RPEP5 SRMP1 IGHV3-47
